Organism: Homo sapiens
Source: ChEA3 tissue library, endocrine glands
Content: genes co-expressed with the factor in samples of this tissue

Co-expressed genes (300):
DEFB125, RP11-656G20.1, MROH2A, CCNP, TLDC2, GRAMD2A, C2CD4C, ACKR3, VWA3A, CHIA, OTOS, MRPS16P3, SLC27A4, GCGR, POU3F4, CYP4F12, FAT2, EDAR, SLC44A4, MYCL, CNR1, CH507-152C13.3, ZDHHC11B, TLCD4, PMP22,
GJA3, F5, SDCBP2, TMEFF1, H2AC6, H1-2, CLCNKA, TSPAN8, H4C8, RP11-373N24.2, FERMT2, ATP10B, EPHA5, H2BC17, SCNN1B, PPP1R3C, H2AC11, KLHL26, VIM, PI4KAP2, RCOR1, GRIK2, RAB8B, ADAM17, RP11-575G13.2,
H2BC5, CKMT1B, MMP16, DZIP1L, COL6A1, H3C10, XRCC2, RP11-272L13.4, RIMS4, RP11-225N10.3, H2AC8, H2AC16, HTRA3, C4orf46, AQP7, RP11-406H23.5, H2AC17, OTOGL, MAGEC2, H3C7, ZBTB10, ZBTB34, GNAT3, MAGEA1, RP4-814D15.1,
ZNF436, MAGEA9B, SHOX2, IFRD1, PTPRO, LBP, H2AC15, TET1P1, EZH2, SUCLA2P2, H2AC4, OBP2A, H4C4, DYRK3, H2BC12L, NPAT, SLC39A14, H4C2, CHD1, PAGE5, H2AC13, USP36, MDFIC, H2BC9, MAGEA12,
MTPN, SLC19A2, STRIP2, AP002530.2, CXADR, RP11-100G15.7, BAG4, HMCN1, KRT12, RP11-959I15.1, PVRIG2P, RALGAPA1P1, EGFL6, CD36, RAD17P2, FMOD, USP49, GPR3, DTL, H4C11, MAGEA10, GPNMB, H2BC4, ZNF433, FBXO32,
H4C14, MAGEA3, H3C3, FSTL5, RBM15, NUP153, C1orf198, GLP1R, RBM24, H2AC14, ZNF627, HBP1, GNG12, RPRD1B, SPATA46, CRYZP1, MCM7, PTAR1, ZNF530, GAS2L3, NUP58, AC145212.2, RNF138, PPP1R12A, ELL,
MKLN1, H1-5, HACD2, CLDND1, ZNF441, MRPS18BP2, RP11-560A7.1, AP1S2, H3C2, NCR3LG1, STON2, AHR, CNTNAP3P2, RP11-235P11.1, BARD1, MYH13, MUSK, RP11-30H9.1, TRPC4, TXNDC16, NCAPG2, H2BP1, TTI1, AC073091.2, RP11-673D15.9,
ZNF44, ZNF367, CD70, SH3GL2, RP11-1070B7.2, ZNF887P, RRN3, B3GNT5, MTND4P32, ATAD2, H2BC13, KPNA4, CTBP2P8, MAGEA2, PAPLN, ZBTB11, HNRNPA1P29, RRAGD, CELF1, HASPIN, PXMP2, HMGB1P14, SOCS4, ZNF365, ZNF317,
RBBP8NL, COX7B2, GCNT1P2, RP3-407E4.4, PTGS2, H2BC11, XRCC3, PCSK1, FANCB, AK4, PTGER2, RBL1, CKS1BP3, RP11-272L13.2, H3C15, H3C14, RASAL2, GSTM3, TICRR, KRT75, ZBTB2, GREB1L, H2AC7, PAICSP1, SCNN1G,
VMA21, MARCKS, SORD, PI4KAP1, ZSWIM6, PTBP3, ASS1P10, CCNE2, ZNF700, LCORL, AC002075.3, PAGE2, ATP2B1, QKI, RP11-393I2.2, ZNF805, CCNH, HSPB7, H1-4, RP1-224A6.8, RBM27, ZBTB6, MTND5P26, DSCR4, H2AC20,
ZNF695, AC023128.2, RP11-59E19.3, ARF1P3, RBM48P1, H3C8, ARL5B, WNT16, BAZ1B, RLF, LRTM3, COX6A1P2, FAP, FEM1C, ISL2, ZNF35, PLEKHF2, LDHD, LAMP2, RASL11B, ARRDC4, TFRC, FAM111B, RP1-34B20.21, HIF1A,
RP11-50B3.1, MAGEA2B, CTDSPL2, CBL, KRT18P54, DUTP2, NUFIP2, OCLM, ZNF654, ZNF146, SEMA3C, NF1P4, EDN2, CPD, NFIL3, MME, CNTN6, CSAG1, ZNF14, NOCT, SMCHD1, RHOQP1, KRT18P52, SEMA3A, CFHR3

Transcription factor: PPARG (peroxisome proliferator activated receptor gamma)
